Organism: Rattus norvegicus
Source: Rat Genome Database disease ontology annotations
Evidence codes: IMP mutant phenotype; ISO sequence orthology

Genes annotated directly (3):
- Cftr<em1Sage>: IMP PMID:24608905
- Cftr (CF transmembrane conductance regulator): IMP PMID:24608905; ISO PMID:10653141; ISO from CTD PMID:10875853; 1 more
- Adgrg2 (adhesion G protein-coupled receptor G2): ISO from CTD; ISO from ClinVar PMID:25741868

Disease: congenital bilateral absence of vas deferens
A male infertility that is characterized by bilateral absence of the vas deferens resulting in obstroctive azoospermia and male infertility.
Identifier: DOID:0111862
Synonyms: absence of vas deferens; absent vasa; CAVD; CBAVD; congenital absence of vas deferens; congenital aplasia of vas deferens
Parent terms: is a X-linked monogenic disease; is a physical disorder; is a azoospermia
Child terms with annotated genes: X-linked congenital bilateral absence of vas deferens (1); autosomal recessive congenital bilateral absence of vas deferens (2)
